Organism: Homo sapiens
Source: Enrichr library Rummagene transcription factors
Set type: gene sets mined from supplementary tables of open-access papers
Resource: https://rummagene.com/

Genes (84):
- ABCA12 (ATP binding cassette subfamily A member 12)
- ADRA1B (adrenoceptor alpha 1B)
- AFF3 (ALF transcription elongation factor 3)
- AGMO (alkylglycerol monooxygenase)
- AKR1D1 (aldo-keto reductase family 1 member D1)
- ALCAM (activated leukocyte cell adhesion molecule)
- ANO1 (anoctamin 1)
- APIP (APAF1 interacting protein)
- ARRDC4 (arrestin domain containing 4)
- ASNS (asparagine synthetase (glutamine-hydrolyzing))
- BASP1 (brain abundant membrane attached signal protein 1)
- BCAT1 (branched chain amino acid transaminase 1)
- BCHE (butyrylcholinesterase)
- BCL2 (BCL2 apoptosis regulator)
- BNIP3 (BCL2 interacting protein 3)
- CACNB2 (calcium voltage-gated channel auxiliary subunit beta 2)
- CIITA (class II major histocompatibility complex transactivator)
- CMKLR2 (chemerin chemokine-like receptor 2)
- COL12A1 (collagen type XII alpha 1 chain)
- COL15A1 (collagen type XV alpha 1 chain)
- COL4A1 (collagen type IV alpha 1 chain)
- COL4A5 (collagen type IV alpha 5 chain)
- CPXM2 (carboxypeptidase X, M14 family member 2)
- CRISPLD2 (cysteine rich secretory protein LCCL domain containing 2)
- CSDC2 (cold shock domain containing C2)
- CTH (cystathionine gamma-lyase)
- DCHS2 (dachsous cadherin-related 2)
- EBF3 (EBF transcription factor 3)
- ENAH (ENAH actin regulator)
- EPS8L2 (EPS8 signaling adaptor L2)
- FAM20A (FAM20A golgi associated secretory pathway pseudokinase)
- FZD9 (frizzled class receptor 9)
- GADD45A (growth arrest and DNA damage inducible alpha)
- GYPC (glycophorin C (Gerbich blood group))
- HEY2 (hes related family bHLH transcription factor with YRPW motif 2)
- HS3ST1 (heparan sulfate-glucosamine 3-sulfotransferase 1)
- IL6 (interleukin 6)
- KIT (KIT proto-oncogene, receptor tyrosine kinase)
- KLF5 (KLF transcription factor 5)
- LMCD1 (LIM and cysteine rich domains 1)
- LMO4 (LIM domain only 4)
- LRRC15 (leucine rich repeat containing 15)
- MAP2 (microtubule associated protein 2)
- MFNG (MFNG O-fucosylpeptide 3-beta-N-acetylglucosaminyltransferase)
- N4BP2L1 (NEDD4 binding protein 2 like 1)
- NEDD4 (NEDD4 E3 ubiquitin protein ligase)
- NEGR1 (neuronal growth regulator 1)
- NFATC2 (nuclear factor of activated T cells 2)
- NR3C2 (nuclear receptor subfamily 3 group C member 2)
- NRG1 (neuregulin 1)
- NUP58 (nucleoporin 58)
- ONECUT1 (one cut homeobox 1)
- OTUD6B (OTU deubiquitinase 6B)
- PCDH10 (protocadherin 10)
- PCDH9 (protocadherin 9)
- PCSK6 (proprotein convertase subtilisin/kexin type 6)
- PDE4D (phosphodiesterase 4D)
- PDK1 (pyruvate dehydrogenase kinase 1)
- PHB1 (prohibitin 1)
- PPM1E (protein phosphatase, Mg2+/Mn2+ dependent 1E)
- PPM1J (protein phosphatase, Mg2+/Mn2+ dependent 1J)
- PTHLH (parathyroid hormone like hormone)
- PXDC1 (PX domain containing 1)
- RAB37 (RAB37, member RAS oncogene family)
- RUNX1 (RUNX family transcription factor 1)
- S100A2 (S100 calcium binding protein A2)
- SAMD12 (sterile alpha motif domain containing 12)
- SDK1 (sidekick cell adhesion molecule 1)
- SEMA5A (semaphorin 5A)
- SLC30A1 (solute carrier family 30 member 1)
- SLC3A2 (solute carrier family 3 member 2)
- SLC7A1 (solute carrier family 7 member 1)
- SOCS2 (suppressor of cytokine signaling 2)
- SORBS2 (sorbin and SH3 domain containing 2)
- SYNCRIP (synaptotagmin binding cytoplasmic RNA interacting protein)
- SYT4 (synaptotagmin 4)
- TLR4 (toll like receptor 4)
- TNFAIP3 (TNF alpha induced protein 3)
- TRHDE (thyrotropin releasing hormone degrading enzyme)
- TRIM36 (tripartite motif containing 36)
- TRPM3 (transient receptor potential cation channel subfamily M member 3)
- XBP1 (X-box binding protein 1)
- ZDHHC11 (zDHHC palmitoyltransferase 11)
- ZDHHC11B (zDHHC palmitoyltransferase 11B (putative))

Set: PMC3022822-1471-2164-12-11-S11.XLS-Sheet1-Additional File 11 SOX2 Binding And Changed In Gene Expression SOX2
Study: PMC3022822
